microRNA set: chronic myeloid leukemia
Species: Mus musculus
Database: miEAA, MNDR mature

microRNAs (2):
mmu-miR-125b-5p, mmu-miR-19a-3p
